phosphatidylinositol-4-phosphate phosphatase activity (GO:0043812)
Mus musculus, miEAA, GO Annotations indirect mature

microRNAs (11):
mmu-miR-340-5p, mmu-miR-758-3p, mmu-miR-9-5p, mmu-miR-5101, mmu-miR-129-5p, mmu-miR-223-3p, mmu-miR-15a-5p, mmu-miR-26a-5p, mmu-let-7b-5p, mmu-miR-149-5p, mmu-miR-297a-5p
